Gene list: TG(18:3(6Z,9Z,12Z)/18:2(9Z,12Z)/22:5(4Z,7Z,10Z,13Z,16Z))
Species: Homo sapiens
Database: Harmonizome dataset HMDB Metabolites of Enzymes
Link: http://www.hmdb.ca/metabolites/HMDB53061
Set type: metabolite
Association: protein-metabolite associations by manual literature curation
Measurement: association by literature curation

Genes (34):
MOGAT1, APOB, CES1, APOA1, CETP, DGAT2, PNPLA4, LIPC, CEL, MOGAT3, PNPLA3, DGAT1, PNLIP, P4HB, PLB1, LIPF, MTTP, SLC27A1, APOA5, LIPE, MOGAT2, LPL, CPT2, LIPA, APOE,
CD36, LIPG, APOA4, CPT1A, PNLIPRP2, CPT1B, MGLL, APOC3, PNLIPRP1
